Organism: Homo sapiens
Source: Harmonizome dataset GO Biological Process Annotations 2023
Set type: biological process
Association: gene-biological process associations from curated gene annotations
Measurement: association by literature curation

Genes (47):
IL10 ANK3 PODXL AGER PLPP3 FOXA1 LCK CITED2 TNF FUT3 FOXA2 PTPN23 ADAM19 SERPINF2 FLOT1 FGG TJP1 CX3CL1 CD44 MEGF10 FGB SMAD7 TNFSF11 JAK1 MAGI1
NODAL CXCL13 FUT7 PTPRU CD3E DENND6A GCNT2 SF3B4 FSTL3 SIRPG SKAP1 THY1 CCL5 BMP7 CD47 IL1B PIEZO1 FGA PLAUR RNASE10 CEACAM6 MDK

Set: positive regulation of cell-cell adhesion
Any process that activates or increases the rate or extent of cell adhesion to another cell. (Gene Ontology, GO_0022409)
Link: http://amigo.geneontology.org/amigo/term/GO_0022409
